Organism: Candida parapsilosis CDC317
Source: Gene Ontology annotations
Aspect: molecular function
Evidence codes: IEA electronic annotation

Genes annotated directly (1):
- ACO2: enables, IEA

GO term: aconitate hydratase activity
Catalysis of the reaction: citrate = isocitrate. The reaction occurs in two steps: (1) citrate = cis-aconitate + H2O, (2) cis-aconitate + H2O = isocitrate. This reaction is the interconversion of citrate and isocitrate via the labile, enzyme-bound intermediate cis-aconitate. Water is removed from one part of the citrate molecule and added back to a different atom to form isocitrate.
Identifier: GO:0003994
Synonyms: aconitase activity
Parent terms: is a hydro-lyase activity
